Organism: Schizosaccharomyces pombe
Source: PomBase single-locus phenotype annotations

Genes whose perturbation gives this phenotype (1):
- gpm1: gpm1-H196Q (amino_acid_mutation, Not assayed or wild type, Enzyme assay data) PMID:8765231; gpm1-H151Q (amino_acid_mutation, Not assayed or wild type, Enzyme assay data) PMID:8765231

Phenotype: increased phosphoglycerate mutase activity
A molecular function phenotype in which the observed rate of phosphoglycerate mutase activity is increased.
Identifier: FYPO:0001833
Parent terms: is a increased catalytic activity; is a abnormal phosphoglycerate mutase activity
